Organism: Mus musculus
Source: Alliance of Genome Resources curated wild-type expression
Aspect: anatomical structure

Genes expressed here (1):
- Loricrin (loricrin cornified envelope precursor protein): (TS27, immunohistochemistry) PMID:10431239

Further genes annotated to more specific terms (2):
Dlx3, Fgf10

Structure: arm skin
Identifier: EMAPA:37350
Parent terms: is a forelimb skin; part of arm
Child terms with annotated genes: forearm skin (2)
